# FRK (fyn related Src family tyrosine kinase)

Organism: Homo sapiens
Source: KEA3, HIPPIE library
Content: binding partners from HIPPIE

Interacting proteins (14):
- ABI1 (abl interactor 1)
- BNIP2 (BCL2 interacting protein 2)
- CSK (C-terminal Src kinase)
- EGFR (epidermal growth factor receptor)
- FYN (FYN proto-oncogene, Src family tyrosine kinase)
- HSP90AA1 (heat shock protein 90 alpha family class A member 1)
- HSP90AB1 (heat shock protein 90 alpha family class B member 1)
- KHDRBS1 (KH RNA binding domain containing, signal transduction associated 1)
- PCBP1 (poly(rC) binding protein 1)
- PTEN (phosphatase and tensin homolog)
- RAC1 (Rac family small GTPase 1)
- RB1 (RB transcriptional corepressor 1)
- SF3B4 (splicing factor 3b subunit 4)
- STAT3 (signal transducer and activator of transcription 3)
